# PD226328

Organism: Homo sapiens
Source: Probes & Drugs

Targets (9):
- NCOA3 (nuclear receptor coactivator 3): cellular pActivity 5.8
- RORC (RAR related orphan receptor C): biochemical pActivity 4.8
- GAA (alpha glucosidase): biochemical pActivity 5.45
- KMT2A (lysine methyltransferase 2A): biochemical pActivity 4.72
- MITF (melanocyte inducing transcription factor): cellular pActivity 4.62
- MAPT (microtubule associated protein tau): biochemical pActivity 4.85
- PTPN11 (protein tyrosine phosphatase non-receptor type 11): biochemical pActivity 5.0
- MEN1 (menin 1): biochemical pActivity 4.72
- NCOA1 (nuclear receptor coactivator 1): cellular pActivity 5.15
